# Rnf24

Organism: Mus musculus
Source: miEAA, miRTarBase mature

microRNAs (5):
mmu-miR-149-5p, mmu-miR-15a-5p, mmu-miR-24-3p, mmu-miR-30e-5p, mmu-miR-7b-5p
